mmu-miR-669b-5p
Mus musculus, DIANA-TarBase v9

Targets supported by HITS-CLIP (597):
Abcb7, Abr, Abraxas2, Acbd3, Acsl4, Actb, Actl6a, Adnp, Adss2, Aebp2, Agpat5, Ahctf1, Ahcyl1, Ahdc1, Ahnak, Akap9, Akirin2, Alg11, Alyref, Anapc7, Ankrd12, Ankrd17, Ankzf1, Ap1g1, Ap5m1,
Appl2, Arhgef7, Arid4b, Arih1, Armc1, Arpc2, Arrdc4, Arv1, Ascc3, Asf1a, Ash1l, Atf1, Atf7, Atg14, Atg16l1, Atp2a3, Atp2b1, Atp6v1d, Atp6v1h, Atrn, Azi2, Babam2, Baz2a, Baz2b, Bbx,
BC005537, Bcap29, Bclaf3, Bfar, Birc2, Birc6, Bmp2k, Bnip3l, Bod1l, Braf, Brap, Brd3, Brwd3, Bub1, Bub1b, Calm1, Camk2g, Capns1, Capzb, Casp3, Ccar1, Ccdc47, Ccne2, Ccnh, Ccnt1,
Ccnt2, Cd164, Cdc16, Cdc27, Cdk6, Cep170, Cep72, Cers5, Chmp1b, Chuk, Cish, Clasp1, Clasp2, Clcc1, Clint1, Clk2, Cltc, Cnot2, Cnot4, Cnot6, Cnot7, Cnot9, Commd6, Coro7, Cox5a,
Cpeb2, Cpeb4, Cpne3, Creb1, Crebrf, Crnkl1, Crtap, Csde1, Cse1l, Cstf1, Ctnnb1, Cwc27, Cxxc5, Cyrib, Dcaf12, Dcaf6, Ddx1, Ddx5, Ddx6, Dhx8, Dhx9, Dido1, Dipk2a, Dlst, Dnajc14,
Dnttip2, Dpy19l4, Dusp1, Dync1h1, Dynll2, Dynlt2b, Dyrk1a, E2f5, Echdc1, Edem3, Eef1b2, Eif3f, Eif4g1, Eif4h, Eif5b, Elf1, Elp2, Emc2, Epc1, Eprs1, Esco2, Espl1, Esyt2, Exoc6, Ezh2,
Fam117a, Farsb, Fbxo11, Fbxw11, Fbxw7, Fcho2, Fdft1, Fem1b, Fem1c, Fhip1b, Filip1l, Fkbp15, Foxo3, Foxp1, Fra10ac1, Fus, G6pdx, Gabpa, Galk2, Galnt3, Gatad2b, Gdi1, Ggnbp2, Glb1, Glcci1,
Glg1, Gm49368, Gmeb1, Gna13, Gnaq, Gpr68, Grhpr, Gripap1, Gtf2a2, Gys1, Hapstr1, Hdac7, Heatr5b, Hectd1, Hectd2, Herc2, Hipk2, Hipk3, Hivep3, Hmgcr, Hnrnpa2b1, Hnrnpu, Hnrnpul2, Homer1, Hook1,
Hsp90b1, Hspa14, Hspa5, Iars1, Igf2r, Il12rb2, Ilk, Impa2, Inhba, Ino80d, Inpp4b, Inpp5b, Ints11, Ints4, Ints8, Ipo7, Ipo8, Iqcb1, Iqgap1, Irak2, Isg20l2, Itch, Itga4, Itgav, Itgb1,
Itm2a, Ivns1abp, Jak2, Kat5, Kat7, Kbtbd2, Kctd5, Kdelr1, Kdelr2, Kdm2a, Kdm5a, Kdm5b, Kdm5d, Kdm6a, Khdc4, Khnyn, Kidins220, Kif5b, Kifap3, Klf7, Klf9, Klhl28, Klhl42, Klhl9, Kmt2a,
Kmt2c, Kmt2e, Kpnb1, Ktn1, Laptm5, Larp4b, Lcor, Ldha, Ldlrap1, Lonrf1, Lpcat3, Lpin1, Lratd2, Luc7l2, Lyst, Macf1, Macroh2a1, Malt1, Maml1, Man1a, Man1a2, Map2k3, Map4k4, Mapk6, Mapre1,
Marchf6, Marchf9, Max, Mbd1, Mbd2, Mbnl1, Me2, Meak7, Mgat4a, Midn, Minpp1, Mllt3, Mob1a, Mon1b, Mphosph10, Mrpl13, Msh6, Msi2, Msl2, Mtdh, Mtmr12, Mtmr14, Mtrex, Mxd1, Mycn,
Myh9, Mynn, Napa, Ncaph, Nck2, Ncoa2, Ncoa6, Ndel1, Ndrg2, Neb, Nf1, Nfe2l1, Nfe2l2, Nfyb, Nipbl, Notch1, Nptn, Nr2c2, Nr4a2, Nras, Nub1, Nufip2, Nup153, Nup98, Oga,
Osbpl8, Osbpl9, Oxr1, P4hb, Paip2, Pals1, Pan3, Pank3, Pbrm1, Pcnx3, Pde4b, Pdia3, Pdia6, Pdk3, Pdzd8, Peak1, Pgm1, Phc3, Phtf2, Picalm, Pik3cd, Pip4p1, Plaa, Plekhm2, Plk4,
Pmpcb, Pnisr, Pnpt1, Pnrc2, Poldip2, Polr2a, Pou2f1, Pou2f2, Ppig, Ppm1h, Ppp1r10, Ppp3cb, Ppp3cc, Prep, Prkch, Prpf4b, Prr11, Prr12, Psap, Psmd12, Psmd6, Pspc1, Ptpra, Purb, Pycr3,
R3hdm1, Rab10, Rab1a, Rab35, Rac1, Rad23b, Rad50, Ralgapa1, Ralgapa2, Ranbp2, Ranbp9, Rangap1, Rap2b, Rapgef6, Raph1, Rasa1, Rasa2, Rbbp7, Rbm26, Rbm45, Rc3h2, Rdh14, Rest, Ret, Rev3l,
Rfx7, Ric1, Rictor, Rlf, Rmnd5a, Rnasel, Rnf169, Rnf19a, Rnf213, Rnft1, Rpap1, Rpl7, Rps2, Rps6ka3, Rps6kb1, Rreb1, Rrp8, Rsbn1l, Rsrc2, Rufy2, Runx1, S1pr1, Safb, Sall2, Samd9l,
Satb1, Sbds, Sc5d, Scaf11, Scnm1, Sdha, Sec31a, Selenoi, Selenos, Senp6, Serac1, Serbp1, Serp1, Sesn1, Sesn3, Setd2, Setd7, Sf3b1, Sgms1, Sh3gl1, Sh3glb1, Sik1, Sik2, Ski, Skic3,
Slc10a3, Slc12a6, Slc25a16, Slc31a1, Slc31a2, Slc35d3, Slc39a1, Slc71a2, Slc72a1, Slmap, Smad3, Smarca4, Smarcb1, Smarcc1, Smc4, Smchd1, Smu1, Snx18, Spag5, Spart, Spen, Spopl, Sppl2a, Sptbn1, Spty2d1,
Srp72, Srsf1, Ssb, Ssh2, Stag2, Stat1, Stat3, Stk24, Stk4, Stk40, Strip1, Stxbp2, Sun1, Supt16, Supt5, Supt6, Suz12, Syncrip, Taf1, Taf4b, Taok1, Tbc1d1, Tbc1d15, Tbk1, Tcerg1,
Tcf7, Tet2, Tex10, Tfrc, Thada, Tiparp, Tle4, Tm9sf2, Tmem38a, Tmem60, Tmem64, Tmod3, Tmsb4x, Tnfrsf18, Tnfsf9, Tnks, Tnks2, Tnpo1, Tnrc6a, Tnrc6b, Togaram1, Top2b, Tpi1, Tpr, Trappc11,
Trappc13, Trib2, Trim24, Trip12, Trip13, Trmt6, Trrap, Tshz1, Tubgcp5, Tut4, Txnl1, U2surp, Uba1, Ube2b, Ube4a, Ube4b, Ubl3, Ubqln1, Ufl1, Uqcc1, Uso1, Usp24, Usp25, Usp31, Usp38,
Usp49, Usp8, Utp25, Utrn, Vcpip1, Vdac1, Virma, Vkorc1l1, Vmp1, Vps13b, Vps37a, Vps39, Vps41, Vps54, Wac, Washc4, Wdr1, Wdr26, Wipf1, Xpo1, Xpr1, Xrn2, Yju2, Ywhab, Ywhae,
Zbtb35, Zbtb7a, Zc3h6, Zfand3, Zfand6, Zfp217, Zfp266, Zfp280d, Zfp292, Zfp322a, Zfp507, Zfp518a, Zfp609, Zfp623, Zfp644, Zfp708, Zfp800, Zfp84, Zmym2, Zmym4, Zmynd8, Zyg11b
